Organism: Homo sapiens
Source: DSigDB
Evidence: PubChem bioassay activity

Targets (5):
- KCNH2 (potassium voltage-gated channel subfamily H member 2): Potency 8.9125 uM
- CHRM5 (cholinergic receptor muscarinic 5)
- CHRM4 (cholinergic receptor muscarinic 4)
- DRD3 (dopamine receptor D3)
- NR1I2 (nuclear receptor subfamily 1 group I member 2): Potency 44.6684 uM

Compound: Orphenadrine hydrochloride
